Organism: Danio rerio
Source: FishEnrichr library Anatomy GeneRIF
Set type: genes linked to the term through PubMed papers that mention both

Genes (11):
gdf3, foxj1a, mustn1a, her12, cldn5a, spaw, mustn1b, klf8, ndr1, enpp2, 192346

Gene set: Kupffer's vesicle
